Organism: Homo sapiens
Source: miEAA, miRWalk GO mature

microRNAs (19):
hsa-let-7a-5p hsa-miR-100-5p hsa-miR-101-3p hsa-miR-106b-5p hsa-miR-124-3p hsa-miR-125b-5p hsa-miR-155-5p hsa-miR-17-5p hsa-miR-18a-5p hsa-miR-192-5p hsa-miR-21-5p hsa-miR-215-5p hsa-miR-26b-5p hsa-miR-324-5p hsa-miR-331-3p hsa-miR-375-3p hsa-miR-484 hsa-miR-615-3p hsa-miR-93-5p

microRNA set: GO0031512 motile primary cilium
